# serine-tRNA ligase activity

Organism: Rattus norvegicus
Source: Gene Ontology annotations
Aspect: molecular function
Evidence codes: IBA biological aspect of ancestor; IEA electronic annotation; ISO sequence orthology; ISS sequence or structural similarity

Catalysis of the reaction: ATP + L-serine + tRNA(Ser) = AMP + diphosphate + L-seryl-tRNA(Ser). Also catalyzes the formation of L-seryl-tRNA(Sec) from tRNA(Sec), the special tRNA for selenocysteine.

Genes annotated directly (2):
- Sars1 (seryl-tRNA synthetase 1): enables, IEA; ISS; IBA; ISO
- Sars2 (seryl-tRNA synthetase 2, mitochondrial): enables, IEA; IBA

Identifier: GO:0004828
Synonyms: seryl-tRNA synthetase activity
Parent terms: is a aminoacyl-tRNA ligase activity
